GO term: regulation of neuron projection development
Species: Xenopus laevis
Database: Gene Ontology annotations
Description: Any process that modulates the rate, frequency or extent of neuron projection development. Neuron projection development is the process whose specific outcome is the progression of a neuron projection over time, from its formation to the mature structure. A neuron projection is any process extending from a neural cell, such as axons or dendrites (collectively called neurites).
Identifier: GO:0010975
Parent terms: is a regulation of plasma membrane bounded cell projection organization
Regulates: regulates neuron projection development
Child terms with annotated genes: positive regulation of neuron projection development (7); negative regulation of neuron projection development (5); regulation of axonogenesis (4); regulation of dendritic spine morphogenesis (2); regulation of neuron projection regeneration (2); regulation of axon guidance (2)
Aspect: biological process
Evidence codes: ISS sequence or structural similarity

Genes annotated directly (3):
- akt1.S (AKT serine/threonine kinase 1 S homeolog): acts upstream of or within, ISS
- ncs1.L (neuronal calcium sensor 1 L homeolog): acts upstream of or within, ISS
- pten.L (phosphatase and tensin homolog L homeolog): acts upstream of or within, ISS

Further genes annotated to more specific terms (18):
- abl2.L (ABL proto-oncogene 2, non-receptor tyrosine kinase L homeolog)
- abl2.S (ABL proto-oncogene 2, non-receptor tyrosine kinase S homeolog)
- atoh7.L (atonal bHLH transcription factor 7 L homeolog)
- atoh7.S (atonal bHLH transcription factor 7 S homeolog)
- cbfa2t2.L (CBFA2/RUNX1 translocation partner 2 L homeolog)
- cdh2.L (cadherin 2 L homeolog)
- cdk5.L (cyclin-dependent kinase 5 L homeolog)
- efna1.S (ephrin A1 S homeolog)
- fgf13.L (fibroblast growth factor 13 L homeolog)
- jup.S (junction plakoglobin S homeolog)
- lpar1.L (lysophosphatidic acid receptor 1 L homeolog)
- lpar1.S (lysophosphatidic acid receptor 1 S homeolog)
- ndnf.L (neuron-derived neurotrophic factor L homeolog)
- plxna3.L (plexin A3 L homeolog)
- stk24.L (serine/threonine kinase 24 L homeolog)
- stk24.S (serine/threonine kinase 24 S homeolog)
- stmn2.L (stathmin 2 L homeolog)
- stmn2.S (stathmin 2 S homeolog)
